Organism: Mus musculus
Source: miEAA, GO Annotations indirect mature

microRNAs (1):
- mmu-let-7b-5p

microRNA set: regulation of cellular hyperosmotic salinity response (GO:1900069)
